Gene set: abnormal cerebellar lobule formation
Species: Mus musculus (genes given as human orthologs)
Database: Harmonizome dataset MPO Gene-Phenotype Associations
Description: anomaly in the formation of the lobes of the cerebellum (Mammalian Phenotype Ontology, MP_0006097)
Link: http://www.informatics.jax.org/searches/Phat.cgi?id=MP:0006097
Set type: phenotype
Association: gene-phenotype associations from phenotyping studies of knockout mice
Measurement: association by various assays depending on phenotype

Genes (10):
FIGN, EN1, UNC5C, NEUROD4, KCNJ6, MID1, SKOR2, PAX5, B4GALT2, CTNNA2
